# type I pneumocyte differentiation

Organism: Mus musculus
Source: Gene Ontology annotations
Aspect: biological process
Evidence codes: IEA electronic annotation; IGI genetic interaction; IMP mutant phenotype

The process in which a relatively unspecialized cell acquires specialized features of a type I pneumocyte. A type I pneumocyte is a flattened cell with greatly attenuated cytoplasm and a paucity of organelles.

Genes annotated directly (8):
- Ncor2 (nuclear receptor co-repressor 2): acts upstream of or within, IGI with Thra (occurs in lung) PMID:22001906; IGI with Thrb (occurs in lung) PMID:22001906; IMP (occurs in lung) PMID:22001906
- Thra (thyroid hormone receptor alpha): acts upstream of or within, IGI with Ncor2 (occurs in lung) PMID:22001906; IGI with Thrb (occurs in lung) PMID:22001906 | involved in, IEA
- Igf1 (insulin-like growth factor 1): acts upstream of or within, IMP (results in acquisition of features of pulmonary alveolar epithelial cell) PMID:16691571
- Lta4h (leukotriene A4 hydrolase): involved in, IEA
- Creb1 (cAMP responsive element binding protein 1): acts upstream of or within, IMP (occurs in left lung epithelium; results in acquisition of features of pulmonary alveolar type 1 cell) PMID:21408140; IMP (occurs in right lung epithelium; results in acquisition of features of pulmonary alveolar type 1 cell) PMID:21408140
- Thrb (thyroid hormone receptor beta): acts upstream of or within, IGI with Ncor2 (occurs in lung) PMID:22001906; IGI with Thra (occurs in lung) PMID:22001906 | involved in, IEA
- Klf2 (Kruppel-like transcription factor 2 (lung)): acts upstream of or within, IMP (occurs in lung) PMID:22001906
- Nfib (nuclear factor I/B): involved in, IMP PMID:21513708

Identifier: GO:0060509
Synonyms: membranous pneumocyte differentiation
Parent terms: is a lung epithelial cell differentiation
